Organism: Homo sapiens
Source: ChEA3 tissue library, fibroblast
Content: genes co-expressed with the factor in samples of this tissue

Co-expressed genes (300):
OR2H2, AGO1, TOR1AIP2, TGS1, EIF2S3, WRN, CSNK1A1, RP11-445O16.2, TPTE2P3, RP11-362F19.2, DPYSL2, SFTPB, RP5-827A12.2, RNFT1P2, NPM1, EIF3M, CBX5, PRDX2P1, LSM12, PCDH11X, RPS23P2, ZNF681, TET1, HEATR1, ALOX12P2,
EML4, PPP6R3, LDHBP2, PNPO, PPP1CB, XRCC5, TJP1, TBL1XR1, TENT5C, NUP155, WDR89, SKIL, ZNF286A, JMJD1C, THRAP3, POMK, BCLAF1, ORC2, RC3H1, WNK3, SNX24, DBT, TAF1B, CLOCK, CENPC,
DDX18, ZFX, ZNF121, CSNK2A2, MTPAP, WDR75, ZNF462, ARID5B, RPS24P1, SACK1F, SAR1A, RPL3P6, NBPF17P, RP11-234B24.6, STRN3, CTD-2313J17.3, ZNF708, AEBP2, AC079834.1, LMLN, EEF1GP1, BPTF, TCERG1, SET, MTX3,
ZCCHC7, SLC39A9, TACR3, PRRC2C, HELZ, ELOVL6, RP11-64K7.1, POU2F1, G3BP1, CFAP263, RP11-322A17.1, SHPRH, FNIP1, PDXDC2P, GTF3C3, CARNMT1, SETD2, RP11-288E14.2, MYO5C, PRR14L, GMPS, ANKRD40, PDS5B, RBMS3, ALMS1,
UBE4A, CAPZA1, TEX35, MOB1A, LCOR, RP11-807E13.3, CIROZ, SRSF6, NAA25, ENAH, RP11-762I7.5, PTBP2, RSL1D1, POGLUT1, C6orf62, CACUL1, GPATCH2L, PAFAH1B2, GARS1P1, TRA2A, RFX3, PPP1R15B, GRK3, RP11-463H24.1, ANXA2P1,
NR6A1, LYL1, CFAP97D1, PANK1, TXLNA, NR1I3, HSP90AA6P, SIKE1, RP11-777F6.3, SLC25A5P1, SERINC5, PAICS, GPBP1, NOLC1, ACSM2A, SEC22B, RAPGEF2, C17orf75, SDR42E1, CEP20, PTBP3, ETNK1, INO80D, WDR12, BICC1,
PIP4K2A, RBM26, BAZ2B, SMU1, PHACTR2, B3GAT1, CHD7, NAA15, ZNF415P1, STK4, SEMA3A, C5orf22, QSER1, TOM1L1, NLRP12, SEPTIN7P4, RAPGEF6, GGT6, OR10V2P, MTRNR2L1, ZNF813, RP11-9D8.1, FUBP1, ZNF207, RPS16P9,
PIK3C2A, ZDHHC8BP, FAM47E, CHD1, SRSF10, FPR1, LCLAT1, BMS1, MYSM1, SMARCC1, NOL9, ARHGAP8, RP11-111F16.2, CNOT9, NPFFR2, SMARCAD1, AHCTF1, GLRXP3, DLD, RGPD6, ZNF486, GCNT2, BNIP3P22, ESCO1, TLK1,
MLLT10, ASMT, DGKB, AIF1, CHRNA5, ASCC1, TICRR, RP11-420K14.3, CHP1, CTTN, RAP2B, INTS2, DNAJC3, RP4-620E11.4, RERG, TUT4, RO60, NPM1P32, UBN2, EEF1A1P25, RFX7, XRCC2, NOL11, UBR2, WAPL,
TRMT5, CALN1, CYP46A1, NANOG, CTD-2311M21.2, TRIM33, ADGRG2, PALS2, RNMT, PTPRC, RP11-330L19.2, ATCAY, POGZ, UBA6, DGKK, RIF1, SPECC1L-ADORA2A, SMAD2, PUS7, MIER1, AP000436.4, FHDC1, USF3, AC097711.1, PLEKHH1,
ZNF124, PARP8, FDFT1, SH3GL3, BRWD3, AC156455.2, ATRX, THUMPD1, SLC39A10, RPL3P9, HSP90AB1, MDM4, GAPDHP24, AXL, PDZD2, MDS2, AC125232.1, TMEM41B, RAP2C, RP11-646I6.3, CEACAM22P, DCAF16, DNAJC16, TMEM33, AC004076.7,
PRDX1P1, RPL7P7, SLIRP-OT1, ZNF559, NUP37, RP11-138C24.2, TARBP1, PAK6, GRTP1, TMEM209, TRIM24, REST, SLCO5A1, ZNF253, OCLN, IYD, JAK3, TPD52, LDHB, KPNA6, SENP5, NUP50, SPCS2P4, SRPRB, MRTFB

Transcription factor: ZNF280C (zinc finger protein 280C)
